# Lung disease

Organism: Homo sapiens
Source: Enrichr library Jensen DISEASES
Set type: genes associated with a disease
Resource: http://diseases.jensenlab.org/

Genes (119):
A2M, ACE, ACE2, ACVRL1, AKT1, ALB, AVP, B2M, BPIFA1, CABIN1, CAMP, CASP3, CAV1, CCL11, CCL18, CCL2, CCL3, CCL4, CCL4L1, CCL5, CCR2, CCR5, CD19, CD1A, CD68,
CEACAM5, CFTR, CHI3L1, CSF2, CTSG, CXCL1, CXCL10, CXCL11, CXCL2, CXCL5, CXCL8, CXCL9, CXCR3, DDX41, DNASE1, EDN1, ELANE, F2, FASLG, FCGR3A, FCGR3B, FGF2, FGF7, FLNC, FOXP3,
GRP, HCK, HMGB1, HMOX1, ICAM1, IFNG, IGF1, IL13, IL17A, IL18, IL1A, IL1B, IL1RN, IL2, IL4, IL5, INS, ITGAM, JUN, LY86, LY96, LYZ, MAPK14, MAPK8, MMP2,
MMP8, MPO, MS4A2, NFKBIA, NKX2-1, NLRP3, NOS2, NOS3, PLA2G1B, PLG, POMC, PPARG, PRTN3, PTGS2, PTPRC, REN, RHOA, RNASE3, SAMHD1, SCGB1A1, SELE, SELL, SERPINC1, SERPINE1, SFTPA1,
SFTPC, SLC4A1, SLPI, SMUG1, SOD3, STAT1, TAC1, TF, TGFB1, THBD, TIMP1, TIMP2, TLR3, TNF, TNFRSF1A, TP53, TWIST1, VCAM1, VEGFA
